Organism: Homo sapiens
Source: Enrichr library DisGeNET
Set type: genes associated with a disease
Resource: https://www.disgenet.org

Genes (121):
B3GAT3, XYLT2, SLC26A3, B3GALNT2, COG4, MPI, PGM1, B3GALT6, TMEM165, DPM2, IAPP, GLS, PYCR1, CHST6, ATP6V0A2, PIGO, ALPI, ALG2, POMGNT2, STT3B, VMA12, GMPPB, LAD1, DPM3, NUS1,
ST3GAL3, ALG14, GNE, ALG11, DDOST, GALNT12, GALNT3, ALG9, SEC23B, PIGN, MAGT1, MAN1B1, GFM1, C1GALT1C1, BCHE, SLC35A3, IGFBP5, APRT, PIGM, NGLY1, GFPT1, COG7, CHSY1, ST3GAL5, SLC35C1,
ALG13, CHST3, POMGNT1, B4GALT7, AGA, PGM3, B3GLCT, RFT1, SERPINA1, LFNG, ALG12, PIGA, COG1, MAN1A1, DPAGT1, MGAT2, LAMP2, PIGL, APOC3, CD47, COG6, SSR4, ALG8, CAD, PIGV,
DLD, ALG3, FKTN, SRD5A3, COG5, ATP6AP1, PIGW, EXT2, ITGB2, LAMP1, GORAB, PGAP3, ALG1, CHST14, SLC35D1, ALG6, COG2, POMT2, LEMD3, TUSC3, LARGE1, SLC35A1, FKRP, TGFBI, MPDU1,
DPM1, DNAH8, COG8, STT3A, DOLK, PGAP1, EXT1, POMT1, SLC35A2, SLC39A8, TRAPPC11, PGAP2, VMA22, PIGT, MOGS, CRPPA, B4GALT1, PMM2, XYLT1, FXN, DHDDS

Gene list: Congenital Disorders of Glycosylation
